Organism: Homo sapiens
Source: Enrichr library PFOCR Pathways 2023
Set type: genes read from a pathway figure of a published paper
Resource: https://pfocr.wikipathways.org/

Genes (13):
MMP2, PDCD4, MMP9, TNF, MYC, TGFB1, TLR4, TIMP3, CDKN1A, TLR2, VEGFA, IL12B, THBS1

Set: PMC3409438 F2
Study: PMC3409438
